DGIdb Drug Targets 2026
Organism: Homo sapiens
Source: Harmonizome
Sets of proteins targeted by drugs by data aggregation

TBC1D15, SAMHD1, EPHB4, EPHA2 (NVP-BHG712)
OLIG2 (OLIG2 INHIBITOR B01)
PLD1, PLD2 (COMPOUND 69 [PMID: 19136975])
FLT3 (ANTI-FLT3/CD3 BISPECIFIC ANTIBODY CLN-049)
SLC6A4 (BRASOFENSINE)
SPHK2, SPHK1 (COMPOUND 60 [PMID: 30889352])
PLK1 (COMPOUND 2 [PMID: 19097784])
SLC6A2, GLP1R, KCNH2 (DESIPRAMINE HYDROCHLORIDE)
ORAI1 (COMPOUND 4K [PMID: 39232360])
OPN4, SLC6A2, OPRM1 (TAPENTADOL HYDROCHLORIDE)
QRFPR ([125I]QRFP43 (HUMAN))
HCAR2 (5-METHYL NICOTINIC ACID)
GALR1 (2,3-DIHYDRO-1,4-DITHIIN-1,1,4,4-TETROXIDE)
CYP2D6, EHMT2 (BUFLOMEDIL)
ENPP2 (PF-8380)
P2RY1 (BMS COMPOUND 4C)
SLC15A2, SLC15A1 ((3,5)-[19F]2-PHE-Ψ-ALA)
POLK, KDM4E, MAPT (2,3-DIHYDROXY-4-METHOXY-4'-ETHOXYBENZOPHENONE)
MRPL36, RPSA (NEOMYCIN SULFATE)
TARDBP, SMN2, SMN1 (2-(2'-METHOXYPHENYL)-1H-INDOLE)
CRHR2 ([125I]ANTISAUVAGINE)
TACR2, TACR3, TACR1 (NEUROKININ B)
GRM5 (COMPOUND 8 [PMID: 15482908])
PFKFB3 (PFK-158)
ZAP70, SYK, JAK3, KDR, FLT3 (MIVAVOTINIB)
ERBB3 (AMG-888)
SSTR2 ([GA-DOTA,TYR3,THR8]OCTREOTIDE)
XK (INFLUENZA B VIRUS, INACTIVATED NEURAMINIDASE)
CACNA1B (CNV-2197944)
PIK3C3 (PIK-III)
